Disease: hereditary spastic paraplegia 48
Species: Mus musculus
Database: Rat Genome Database disease ontology annotations
Description: A hereditary spastic paraplegia that has material basis in mutation in the AP5Z1 gene on chromosome 7p22.1.
Identifier: DOID:0110800
Synonyms: autosomal recessive spastic paraplegia 48; autosomal recessive spastic paraplegia type 48; spastic paraplegia 48; SPG48
Parent terms: is a autosomal recessive disease; is a hereditary spastic paraplegia
Evidence codes: IAGP association of genotype and phenotype; ISO sequence orthology

Genes annotated directly (1):
- Ap5z1 (adaptor-related protein complex 5, zeta 1 subunit): IAGP from MouseDO; ISO from OMIM; ISO from ClinVar PMID:16199547
